FOXL2 (forkhead box L2)
Homo sapiens, TransmiR v3, ChIP-seq

Level 1: binding at a predicted promoter (331):
hsa-mir-648, hsa-mir-4666a, hsa-mir-5004, hsa-mir-221, hsa-mir-6806, hsa-mir-1183, hsa-mir-1273c, hsa-mir-6724-1, hsa-mir-4763, hsa-mir-93, hsa-mir-2053, hsa-mir-6124, hsa-mir-4695, hsa-mir-146a, hsa-mir-3196, hsa-mir-611, hsa-mir-6753, hsa-mir-6721, hsa-mir-146b, hsa-mir-4753, hsa-mir-214, hsa-mir-6728, hsa-mir-548s, hsa-mir-5684, hsa-mir-11401,
hsa-mir-3188, hsa-mir-3941, hsa-mir-5705, hsa-mir-603, hsa-mir-5739, hsa-mir-3135a, hsa-mir-27a, hsa-mir-548av, hsa-mir-3925, hsa-mir-331, hsa-mir-3648-1, hsa-mir-7151, hsa-mir-642b, hsa-mir-4706, hsa-mir-2115, hsa-mir-3913-1, hsa-mir-576, hsa-mir-224, hsa-mir-154, hsa-mir-4511, hsa-mir-573, hsa-mir-3619, hsa-mir-5197, hsa-mir-885, hsa-mir-483,
hsa-mir-5787, hsa-mir-5706, hsa-mir-4303, hsa-mir-4470, hsa-mir-1537, hsa-mir-4787, hsa-mir-24-2, hsa-mir-103a-2, hsa-mir-3155a, hsa-mir-6512, hsa-mir-6889, hsa-mir-1303, hsa-mir-12119, hsa-mir-7-3, hsa-mir-1231, hsa-mir-30a, hsa-mir-3159, hsa-mir-938, hsa-mir-568, hsa-mir-6801, hsa-mir-1290, hsa-mir-4296, hsa-let-7b, hsa-mir-5088, hsa-mir-6506,
hsa-mir-6811, hsa-mir-6724-3, hsa-mir-4632, hsa-mir-3150a, hsa-mir-10396a, hsa-mir-4465, hsa-mir-7845, hsa-mir-3919, hsa-mir-3666, hsa-mir-621, hsa-mir-3668, hsa-mir-208b, hsa-mir-3606, hsa-mir-629, hsa-mir-3160-2, hsa-mir-4794, hsa-mir-8057, hsa-mir-7976, hsa-mir-4466, hsa-mir-6872, hsa-mir-3143, hsa-mir-365b, hsa-mir-639, hsa-mir-548f-5, hsa-mir-6895,
hsa-mir-4725, hsa-mir-5693, hsa-mir-496, hsa-mir-6516, hsa-mir-4731, hsa-mir-4434, hsa-mir-3529, hsa-mir-620, hsa-mir-6738, hsa-mir-7854, hsa-mir-222, hsa-mir-4797, hsa-mir-3177, hsa-mir-8082, hsa-mir-4667, hsa-mir-619, hsa-mir-580, hsa-mir-5087, hsa-mir-6888, hsa-mir-12114, hsa-mir-4796, hsa-mir-6505, hsa-mir-23a, hsa-mir-1972-2, hsa-mir-26b,
hsa-mir-6859-2, hsa-mir-3116-2, hsa-mir-7850, hsa-mir-4642, hsa-mir-6769a, hsa-mir-330, hsa-mir-16-1, hsa-mir-3162, hsa-mir-5191, hsa-mir-9851, hsa-mir-4463, hsa-mir-4795, hsa-mir-7706, hsa-mir-296, hsa-mir-452, hsa-mir-10526, hsa-mir-1322, hsa-mir-3648-2, hsa-mir-3145, hsa-mir-12132, hsa-mir-7156, hsa-mir-3915, hsa-mir-548v, hsa-mir-6730, hsa-mir-3137,
hsa-mir-8072, hsa-mir-10397, hsa-mir-6782, hsa-mir-601, hsa-mir-4453, hsa-mir-4764, hsa-mir-4315-2, hsa-mir-12135, hsa-mir-612, hsa-mir-3910-2, hsa-mir-1972-1, hsa-mir-6881, hsa-mir-8063, hsa-mir-3059, hsa-mir-25, hsa-mir-5584, hsa-mir-2117, hsa-mir-1243, hsa-mir-4439, hsa-mir-6762, hsa-mir-6830, hsa-mir-3911, hsa-mir-196a-2, hsa-mir-6717, hsa-mir-6883,
hsa-mir-4526, hsa-mir-3913-2, hsa-mir-1228, hsa-mir-5696, hsa-mir-6785, hsa-mir-585, hsa-mir-3680-2, hsa-mir-218-1, hsa-mir-4276, hsa-mir-320b-1, hsa-mir-6886, hsa-mir-574, hsa-mir-6509, hsa-mir-3660, hsa-mir-3927, hsa-mir-4262, hsa-mir-3650, hsa-mir-1293, hsa-mir-7157, hsa-mir-4521, hsa-mir-563, hsa-mir-561, hsa-mir-4504, hsa-mir-4645, hsa-mir-1284,
hsa-mir-4464, hsa-mir-4749, hsa-mir-4733, hsa-mir-3926-2, hsa-mir-7846, hsa-mir-589, hsa-let-7a-3, hsa-mir-12122, hsa-mir-22, hsa-mir-6132, hsa-mir-378a, hsa-mir-3605, hsa-mir-6829, hsa-mir-4681, hsa-mir-4530, hsa-mir-7107, hsa-mir-320c-1, hsa-mir-12115, hsa-mir-3194, hsa-mir-5692c-2, hsa-mir-101-1, hsa-mir-3684, hsa-mir-125b-1, hsa-mir-2276, hsa-mir-4728,
hsa-mir-181c, hsa-mir-4471, hsa-mir-8075, hsa-mir-6821, hsa-mir-4495, hsa-mir-5094, hsa-mir-7150, hsa-mir-4741, hsa-mir-3121, hsa-mir-6827, hsa-mir-101-2, hsa-mir-9898, hsa-mir-486-2, hsa-mir-1245a, hsa-mir-4280, hsa-mir-5190, hsa-mir-6737, hsa-mir-604, hsa-mir-34a, hsa-mir-23c, hsa-mir-4761, hsa-mir-607, hsa-mir-4662b, hsa-mir-3917, hsa-mir-1302-5,
hsa-mir-30c-1, hsa-mir-29c, hsa-mir-15a, hsa-mir-1233-2, hsa-mir-3671, hsa-mir-4746, hsa-mir-1538, hsa-mir-4768, hsa-mir-6810, hsa-mir-30c-2, hsa-mir-10401, hsa-mir-140, hsa-mir-151a, hsa-mir-6504, hsa-mir-6894, hsa-mir-4315-1, hsa-mir-6757, hsa-mir-4804, hsa-mir-3688-2, hsa-mir-606, hsa-mir-181d, hsa-mir-5009, hsa-mir-944, hsa-mir-4672, hsa-mir-3128,
hsa-mir-4260, hsa-mir-4423, hsa-mir-30e, hsa-mir-663a, hsa-mir-4485, hsa-mir-6133, hsa-mir-3142, hsa-mir-548h-5, hsa-mir-103a-1, hsa-mir-711, hsa-mir-4716, hsa-mir-3191, hsa-mir-4436b-2, hsa-mir-4737, hsa-mir-626, hsa-mir-623, hsa-mir-7973-2, hsa-mir-5704, hsa-mir-4708, hsa-mir-4698, hsa-mir-9903, hsa-mir-218-2, hsa-mir-3122, hsa-mir-29b-2, hsa-mir-4678,
hsa-mir-6840, hsa-mir-3929, hsa-mir-106b, hsa-mir-6828, hsa-mir-1909, hsa-mir-6825, hsa-mir-199a-2, hsa-mir-6745, hsa-mir-3614, hsa-mir-6784, hsa-mir-1305, hsa-mir-4711, hsa-mir-3613, hsa-mir-3139, hsa-mir-298, hsa-mir-5585, hsa-mir-4317, hsa-mir-579, hsa-mir-3140, hsa-mir-6090, hsa-mir-4640, hsa-mir-7849, hsa-mir-1226, hsa-mir-4740, hsa-mir-6814,
hsa-mir-630, hsa-mir-7856, hsa-mir-6775, hsa-mir-491, hsa-mir-7112, hsa-mir-7844

Level 2: binding at a promoter supported by high-throughput data (129):
hsa-let-7a-2, hsa-let-7c, hsa-mir-100, hsa-mir-1181, hsa-mir-1236, hsa-mir-125b-2, hsa-mir-1287, hsa-mir-15b, hsa-mir-16-2, hsa-mir-17, hsa-mir-181a-2, hsa-mir-181b-2, hsa-mir-186, hsa-mir-18a, hsa-mir-19a, hsa-mir-19b-1, hsa-mir-20a, hsa-mir-2277, hsa-mir-2355, hsa-mir-26a-2, hsa-mir-301a, hsa-mir-3064, hsa-mir-3115, hsa-mir-3116-1, hsa-mir-3119-2,
hsa-mir-3129, hsa-mir-3134, hsa-mir-3136, hsa-mir-3160-1, hsa-mir-3193, hsa-mir-3198-2, hsa-mir-33a, hsa-mir-33b, hsa-mir-3607, hsa-mir-361, hsa-mir-3610, hsa-mir-3652, hsa-mir-3655, hsa-mir-3656, hsa-mir-3657, hsa-mir-378j, hsa-mir-3940, hsa-mir-4293, hsa-mir-4300, hsa-mir-4307, hsa-mir-4435-1, hsa-mir-4435-2, hsa-mir-4438, hsa-mir-4451, hsa-mir-4500,
hsa-mir-4522, hsa-mir-4524a, hsa-mir-4525, hsa-mir-4529, hsa-mir-454, hsa-mir-4654, hsa-mir-4669, hsa-mir-4670, hsa-mir-4680, hsa-mir-4691, hsa-mir-4729, hsa-mir-4742, hsa-mir-4748, hsa-mir-4750, hsa-mir-4765, hsa-mir-4781, hsa-mir-4784, hsa-mir-4800, hsa-mir-5000, hsa-mir-5047, hsa-mir-5187, hsa-mir-5194, hsa-mir-548aw, hsa-mir-548d-1, hsa-mir-548e,
hsa-mir-548l, hsa-mir-556, hsa-mir-5692b, hsa-mir-5695, hsa-mir-5702, hsa-mir-582, hsa-mir-609, hsa-mir-614, hsa-mir-615, hsa-mir-627, hsa-mir-628, hsa-mir-635, hsa-mir-636, hsa-mir-638, hsa-mir-641, hsa-mir-664b, hsa-mir-6746, hsa-mir-6747, hsa-mir-6749, hsa-mir-6750, hsa-mir-6766, hsa-mir-6777, hsa-mir-6779, hsa-mir-6780a, hsa-mir-6788,
hsa-mir-6791, hsa-mir-6793, hsa-mir-6798, hsa-mir-6799, hsa-mir-6800, hsa-mir-6802, hsa-mir-6803, hsa-mir-6804, hsa-mir-6818, hsa-mir-6826, hsa-mir-6833, hsa-mir-6834, hsa-mir-6838, hsa-mir-6842, hsa-mir-6850, hsa-mir-6857, hsa-mir-6866, hsa-mir-6873, hsa-mir-6878, hsa-mir-7113, hsa-mir-760, hsa-mir-7704, hsa-mir-8077, hsa-mir-877, hsa-mir-887,
hsa-mir-92a-1, hsa-mir-933, hsa-mir-942, hsa-mir-99a
